Set: SBNO2
Species: Homo sapiens
Database: Harmonizome dataset Pathway Commons Protein-Protein Interactions
Description: strawberry notch homolog 2 (Drosophila).  (NCBI Entrez Gene Database, 22904)
Link: http://www.ncbi.nlm.nih.gov/gene/22904
Set type: interacting protein
Association: protein-protein associations from low-throughput or high-throughput protein-protein interaction data
Measurement: association by data aggregation

Genes (311):
ABCA1, ABCA9, ABCB1, ABRA, ACACA, ACACB, ACTC1, ADAMTS20, ADNP, AGK, AGPAT1, AHNAK, AHNAK2, AIFM2, AJAP1, ALPK3, ANLN, AP4B1, ARFGAP1, ARG1, ARID4B, ARID5B, ATM, ATP5F1C, ATP5PO,
ATP6V1D, BAHCC1, BICRA, BPTF, BRD10, BRWD1, BUB1, C4A, CACNA1G, CALCOCO2, CALD1, CAVIN3, CBFB, CCM2L, CDC26, CDC42EP1, CDK5RAP2, CDV3, CENPV, CEP170, CEP55, CFAP91, CFL1, CHAF1B, CKAP4,
CLEC11A, CLSTN1, CNOT11, CNOT4, CNTN5, CPSF2, CROCC, CSF1, CSMD2, CTBP1, CTR9, CYBA, CYP2U1, DACT1, DDX24, DDX47, DDX51, DENND3, DENND6B, DHX58, DIP2B, DIRAS2, DNAH8, DNAJB12, DPM1,
DUSP15, DYNC1LI1, DYNLRB1, EHHADH, ELFN1, EP400, EPC1, ERBIN, ERP44, ETV3, ETV6, EXOSC1, FAF2, FAM117B, FANCM, FASTKD1, FERMT3, FLNA, FN1, FOSL2, FOXC2, FRMD6, FRMPD4, FZD10, FZR1,
GABRR1, GEMIN5, GFPT1, GPR158, GSK3B, GTF3C4, H1-1, H2AC4, H2AZ1, H2BC14, H3-3A, HADHB, HCFC2, HIRA, HK1, HNRNPC, HOXA10, HOXB5, HSD17B4, HSPB1, IGF2BP2, IL16, IL1B, IMMT, INSM1,
ITGAL, JUN, KALRN, KANK2, KARS1, KCNG3, KIAA0319, KIF12, KIF20B, KLF10, KMT2A, LBX2, LCN12, LGALS1, LGALS7B, LIMS1, LOX, LRP1B, LUZP1, MAGEB10, MAGI1, MAP1A, MAP3K1, MAP3K5, MAP3K7,
MAP7D1, MAST4, MATN4, MAX, MCF2L2, MCM4, MCTP2, MED12L, MFHAS1, MIB1, MIDEAS, MRGBP, MRPL14, MRTFA, MTRF1, MUC3A, MUC5AC, MYC, MYO18A, MYO1D, NAIP, NAV3, NCOR1, NCOR2, NFIL3,
NOMO2, NPC1L1, NPR1, NPTX2, NRDC, NUP98, OBSCN, OPHN1, OTUD4, PADI2, PALD1, PCBP2, PDHA2, PDLIM4, PDS5B, PFDN2, PGD, PHF20, PHF6, PITX2, PKM, PLA2G4A, PLEKHH1, PLOD2, PML,
POLG, POLR3A, POP4, PPA2, PPIP5K2, PPP2R3B, PREX2, PRG4, PRKAR1B, PRR11, PRRC2A, PSMA3, PSMC1, PSMD2, PTBP1, QPCTL, RAB11FIP5, RAD50, RAG1, RALGAPA1, RBFA, RBFOX2, RBM10, RBM39, RFX7,
RIMS2, RPL26L1, RPP30, RPRD2, RPS16, RPS2, RPS21, RPS27L, RRM1, RRP1B, RUNX1, RUNX2, SACS, SAMD9L, SDF4, SDHA, SEC11C, SERPINH1, SETX, SGO2, SH3RF1, SHANK2, SHE, SIPA1L3, SLC25A10,
SMARCA5, SMC6, SMTN, SMYD4, SNRPD2, SNRPF, SNX19, SPATA31H1, SQOR, ST6GALNAC6, SUCLG1, SUCLG2, SYNE1, TAF2, TBL2, TDG, TENM2, TEX2, TMEM131L, TMPRSS11A, TNFRSF18, TNPO1, TNR, TNS2, TPH1,
TPP1, TRABD2A, TRAK1, TRAP1, TRPM1, TRRAP, TUBA4A, TUBB3, TUBB6, TUFM, TXN, UBA1, UBA52, UBC, UBTF, UQCRFS1, USP10, USP36, USP48, WDFY3, WIPF1, XKRX, XYLT1, YAF2, ZBTB18,
ZBTB40, ZC3H18, ZC3H7B, ZFHX3, ZNF106, ZNF354B, ZNF541, ZNF586, ZNF703, ZNF740, ZZEF1
